Organism: Mus musculus (genes given as human orthologs)
Source: Harmonizome dataset MPO Gene-Phenotype Associations
Set type: phenotype
Association: gene-phenotype associations from phenotyping studies of knockout mice
Measurement: association by various assays depending on phenotype

Genes (12):
CCDC39, CIROZ, DAW1, DNAAF2, DNAAF3, DNAAF4, DNAH11, DNAH5, DNAI1, ODAD2, ODAD3, PCSK5

Gene list: immotile respiratory cilia
failure of the multiple epithelial tiny, motile hair-like projections of the repiratory tract epithelium to beat with a characteristic whip-like pattern in order to promote transport of fluids and other cells across the epithelium of the respiratory tract (Mammalian Phenotype Ontology, MP_0011649)
Link: http://www.informatics.jax.org/searches/Phat.cgi?id=MP:0011649
